Gene list: EPB41L2
Species: Homo sapiens
Database: Enrichr library BioPlex 2017
Set type: proteins that physically interact with the named protein or belong to its complex
Resource: http://bioplex.hms.harvard.edu/

Genes (26):
SETD1A, CWC22, EPB41L3, PPIG, CYP2S1, MLLT1, ZRANB2, SRP68, SRRM2, GPATCH8, NKAP, YWHAZ, YWHAG, CLK2, POTEI, PNN, EPB41L1, MLF1, GJB7, WDR59, MLLT3, AP3B1, ACIN1, RNPS1, DDAH2,
CLNS1A
